# UBR4

Organism: Homo sapiens
Source: Enrichr library BioPlex 2017
Set type: proteins that physically interact with the named protein or belong to its complex
Resource: http://bioplex.hms.harvard.edu/

Genes (30):
A1BG ACSM5 C1orf87 CCNG1 CHIA CPNE5 CRYL1 CSHL1 CST9 DYNC2I2 EDA ERMAP FSTL4 FUZ GML HYAL1 INSL5 KCMF1 METTL2A MIGA2 NRP1 PI4KA PNPLA1 POMC SLX1A
STX11 TFDP3 TPGS2 VEGFD VWA5A
